Organism: Homo sapiens
Source: Harmonizome dataset Pathway Commons Protein-Protein Interactions
Set type: interacting protein
Association: protein-protein associations from low-throughput or high-throughput protein-protein interaction data
Measurement: association by data aggregation

Genes (224):
GLUD1, GRSF1, NDUFS8, MRPS22, DNAJA3, MRPL24, CPT2, MRPS11, LETM1, MRPS15, AGK, PUSL1, HNRNPDL, MRPL13, MMAB, COQ8A, HK1, MRPS23, CLPX, TFAM, SLC25A6, STOML2, SARS2, MRPS26, ISCA1,
MRPS25, ATP5MG, GLDC, PDK3, MRPL10, AP2M1, VDAC3, POLDIP2, TWNK, MRPL51, MTRES1, RPUSD3, IMMT, YARS2, PRDX5, PGAM5, ALDH18A1, ALDH1L2, OAT, ATAD3A, MALSU1, ACADVL, MRPS10, SLC25A10, RCC1L,
PHB1, MRPS6, HSPA1B, TRUB2, ATP5PD, PCCB, NOA1, ACOT9, MRPS5, MCAT, MRPL55, TMLHE, NDUFA9, IGF2BP2, MRPL39, SLC25A3, CHCHD1, GRPEL1, MRPL58, COX4I1, NIPSNAP1, SDHA, C1QBP, MRPS30, LONP1,
SLC25A18, MRPL20, MRRF, HSPA9, MTIF2, NDUFA13, VARS2, ATP5F1A, ACAD9, AARS2, MTG1, GTPBP10, DBT, MRPL40, PYCR2, MRPS34, AFG3L2, TFB1M, MRPL9, FASTKD1, SLC25A4, ETFA, TUFM, MRPL19, MRPL32,
POLRMT, MCCC2, NGRN, PHB2, SUCLA2, PNPT1, NDUFS1, MRPS28, MRPL47, TRMT10C, HARS2, MRPS35, MRPL22, MRPL15, UBC, SLC25A11, SUCLG1, MRPL48, MRPL50, DLD, ERLIN2, NDUFAF3, MRPL2, MRPL11, ME2,
SFXN1, MRPS14, RARS2, SLC25A5, MRPL21, MRPL1, MRPS21, TOP1, VDAC1, MRM3, YME1L1, PTCD1, PTCD3, HADHA, SHMT2, MRPS24, MRPL18, METTL17, MRPL49, MRPS27, ABCB7, TEFM, HDHD5, ECH1, UQCRC1,
THNSL1, MRPL27, RPUSD4, SUCLG2, FASTKD2, MRPL46, MCU, ALDH2, MTPAP, NDUFV1, ATAD3B, MRPL41, GADD45GIP1, ATP5F1C, MRPL37, SLC25A12, MRPS31, MRPS9, SUPV3L1, SLIRP, PMPCB, NME4, MRPL44, MRPL3, PUS1,
TARS2, RBFA, DDX28, AASS, DAP3, TIMM21, MRPL43, PRORP, FLAD1, PARS2, MRPL12, SSBP1, ECI1, NSUN4, APP, ATP5PB, LRPPRC, MRPS2, OXA1L, AIFM1, SLC25A1, DHX30, MRPS17, ERAL1, FARS2,
ALDH1B1, HSD17B10, UQCRC2, ATP5F1B, MRPS18B, MRPS7, MOV10, PMPCA, MMUT, NDUFS2, MRPL54, MRPS16, MRM1, UQCRFS1, MRPL14, NDUFS3, MRPL17, MRPL28, MRPL16, MRPL4, HSPD1, KARS1, PRDX4, SLC25A13

Gene set: MRPS18A
mitochondrial ribosomal protein S18A. Mammalian mitochondrial ribosomal proteins are encoded by nuclear genes and help in protein synthesis within the mitochondrion. Mitochondrial ribosomes (mitoribosomes) consist of a small 28S subunit and a large 39S subunit. They have an estimated 75% protein to rRNA composition compared to prokaryotic ribosomes, where this ratio is reversed. Another difference between mammalian mitoribosomes and prokaryotic ribosomes is that the latter contain a 5S rRNA. Among different species, the proteins comprising the mitoribosome differ greatly in sequence, and sometimes in biochemical properties, which prevents easy recognition by sequence homology. This gene encodes a 28S subunit protein that belongs to the ribosomal protein S18P family. The encoded protein is one of three that has significant sequence similarity to bacterial S18 proteins. The primary sequences of the three human mitochondrial S18 proteins are no more closely related to each other than they are to the prokaryotic S18 proteins. A pseudogene corresponding to this gene is found on chromosome 3p. Alternative splicing results in multiple transcript variants.[provided by RefSeq, Jul 2010] (NCBI Entrez Gene Database, 55168)
Link: http://www.ncbi.nlm.nih.gov/gene/55168
